GO term: negative regulation of endodermal cell differentiation
Species: Homo sapiens
Database: Gene Ontology annotations
Description: Any process that stops, prevents or reduces the frequency, rate or extent of endodermal cell differentiation.
Identifier: GO:1903225
Synonyms: down regulation of endoderm cell differentiation; down regulation of endodermal cell differentiation; down-regulation of endoderm cell differentiation; down-regulation of endodermal cell differentiation; downregulation of endoderm cell differentiation; downregulation of endodermal cell differentiation
Parent terms: is a negative regulation of cell differentiation; is a regulation of endodermal cell differentiation
Regulates: negatively regulates endodermal cell differentiation
Child terms with annotated genes: negative regulation of endodermal cell fate specification (1)
Aspect: biological process
Evidence codes: IDA direct assay

Genes annotated directly (2):
- COL5A1 (collagen type V alpha 1 chain): involved in, IDA PMID:23154389
- COL5A2 (collagen type V alpha 2 chain): involved in, IDA PMID:23154389

Further genes annotated to more specific terms (1):
- MESP1 (mesoderm posterior bHLH transcription factor 1)
